Organism: Homo sapiens
Source: miEAA, miRPathDB Reactome mature

microRNAs (12):
hsa-miR-30d-5p, hsa-miR-6862-5p, hsa-miR-296-5p, hsa-miR-34c-5p, hsa-miR-938, hsa-miR-6886-3p, hsa-miR-146a-5p, hsa-miR-30c-5p, hsa-miR-15b-5p, hsa-miR-30e-5p, hsa-miR-4253, hsa-miR-30b-5p

microRNA set: Pre-NOTCH Processing in Golgi
